# Diabetic Nephropathies

Organism: Homo sapiens
Source: miEAA, MNDR precursor

microRNAs (139):
- hsa-let-7a-1
- hsa-let-7a-2
- hsa-let-7a-3
- hsa-let-7f-1
- hsa-let-7f-2
- hsa-mir-1-1
- hsa-mir-1-2
- hsa-mir-101-1
- hsa-mir-101-2
- hsa-mir-103a-1
- hsa-mir-103a-2
- hsa-mir-103b-1
- hsa-mir-103b-2
- hsa-mir-105-1
- hsa-mir-105-2
- hsa-mir-1184-1
- hsa-mir-1233-1
- hsa-mir-1233-2
- hsa-mir-124-1
- hsa-mir-124-2
- hsa-mir-124-3
- hsa-mir-125b-1
- hsa-mir-125b-2
- hsa-mir-128-1
- hsa-mir-128-2
- hsa-mir-1285-1
- hsa-mir-1285-2
- hsa-mir-129-1
- hsa-mir-129-2
- hsa-mir-1302-1
- hsa-mir-1302-2
- hsa-mir-1302-3
- hsa-mir-1302-4
- hsa-mir-1302-5
- hsa-mir-1302-6
- hsa-mir-1302-7
- hsa-mir-1302-8
- hsa-mir-133a-1
- hsa-mir-133a-2
- hsa-mir-135a-1
- hsa-mir-135a-2
- hsa-mir-138-1
- hsa-mir-138-2
- hsa-mir-151a
- hsa-mir-153-1
- hsa-mir-153-2
- hsa-mir-16-1
- hsa-mir-16-2
- hsa-mir-181a-1
- hsa-mir-181a-2
- hsa-mir-181b-1
- hsa-mir-181b-2
- hsa-mir-194-1
- hsa-mir-194-2
- hsa-mir-196a-1
- hsa-mir-196a-2
- hsa-mir-1972-1
- hsa-mir-199a-1
- hsa-mir-199a-2
- hsa-mir-19b-1
- hsa-mir-19b-2
- hsa-mir-203a
- hsa-mir-218-1
- hsa-mir-218-2
- hsa-mir-24-1
- hsa-mir-24-2
- hsa-mir-26a-1
- hsa-mir-26a-2
- hsa-mir-30c-1
- hsa-mir-30c-2
- hsa-mir-3130-1
- hsa-mir-3130-2
- hsa-mir-3179-1
- hsa-mir-3179-2
- hsa-mir-3179-3
- hsa-mir-320b-1
- hsa-mir-320b-2
- hsa-mir-320c-1
- hsa-mir-320c-2
- hsa-mir-320d-1
- hsa-mir-320d-2
- hsa-mir-329-1
- hsa-mir-329-2
- hsa-mir-371a
- hsa-mir-376a-1
- hsa-mir-376a-2
- hsa-mir-378d-1
- hsa-mir-378d-2
- hsa-mir-450a-1
- hsa-mir-450a-2
- hsa-mir-451a
- hsa-mir-486-1
- hsa-mir-509-1
- hsa-mir-509-2
- hsa-mir-509-3
- hsa-mir-512-1
- hsa-mir-512-2
- hsa-mir-513a-1
- hsa-mir-513a-2
- hsa-mir-514a-1
- hsa-mir-514a-2
- hsa-mir-514a-3
- hsa-mir-515-1
- hsa-mir-515-2
- hsa-mir-516a-1
- hsa-mir-516a-2
- hsa-mir-516b-1
- hsa-mir-516b-2
- hsa-mir-518a-1
- hsa-mir-518a-2
- hsa-mir-519a-1
- hsa-mir-519a-2
- hsa-mir-521-1
- hsa-mir-521-2
- hsa-mir-526a-1
- hsa-mir-526a-2
- hsa-mir-548a-1
- hsa-mir-548a-2
- hsa-mir-548a-3
- hsa-mir-548d-1
- hsa-mir-548d-2
- hsa-mir-550a-1
- hsa-mir-550a-2
- hsa-mir-550a-3
- hsa-mir-550b-1
- hsa-mir-550b-2
- hsa-mir-663a
- hsa-mir-664a
- hsa-mir-7-1
- hsa-mir-7-2
- hsa-mir-7-3
- hsa-mir-9-1
- hsa-mir-9-2
- hsa-mir-9-3
- hsa-mir-92a-1
- hsa-mir-92a-2
- hsa-mir-941-1
- hsa-mir-941-3
- hsa-mir-941-4
